Organism: Canis lupus familiaris
Source: Gene Ontology annotations
Aspect: biological process
Evidence codes: IBA biological aspect of ancestor; IEA electronic annotation

Genes annotated directly (1):
- VEGFA (vascular endothelial growth factor A): involved in, IEA; IBA

Genes annotated directly: involved in, IEA (4):
- NTF3 (neurotrophin 3)
- IL16 (interleukin 16)
- CXCL8 (C-X-C motif chemokine ligand 8)
- SCG2 (secretogranin II)

Genes annotated directly: involved in, IBA; IEA (4):
- VEGFD (vascular endothelial growth factor D)
- PGF (placental growth factor)
- VEGFB (vascular endothelial growth factor B)
- VEGFC (vascular endothelial growth factor C)

GO term: induction of positive chemotaxis
Any process that initiates the directed movement of a motile cell or organism towards a higher concentration in a concentration gradient of a specific chemical.
Identifier: GO:0050930
Parent terms: is a positive regulation of positive chemotaxis
